Gene set: NCIH1793
Species: Homo sapiens
Database: Harmonizome dataset CCLE Cell Line Gene Mutation Profiles
Description: disease: adenocarcinoma; non-small cell lung cancer (Cell Line Ontology, CLO_0008020)
Set type: cell line
Association: gene-cell line associations by mutation of gene in cell line
Measurement: gene mutation by hybrid capture sequencing

Genes (181):
ACVR1, ADAM12, ADAM17, ADAM28, ADAMTS19, ADAMTSL3, ADGRB1, ADGRB3, ADGRG4, ADK, AFF1, AFF3, AFF4, AKAP12, AKAP9, ALPK1, ALPK2, APBB1IP, APC, ARID1A, BCL3, BCR, BIRC6, BTG1, CAMK2A,
CDK11B, CDK13, CDK19, CDK8, CDKL1, CEP43, CHD1, CHIC2, CLK2, CLK4, CLTCL1, COL3A1, CSMD3, CSPG4, CTNNA2, CUBN, CXCR2, DACH1, DCLK2, DGKB, DPYD, E2F1, ECM1, EGFR, EIF2AK4,
EIF4G1, EP300, EPHA10, EPHA6, EPHA7, EPHB1, ERBB2, ERBB4, ETV1, FASN, FBN1, FBN2, FLI1, FLT4, GRIA3, GRIN2B, HIF1A, HIP1, HIPK4, HNF1A, HOXD10, IGF1R, IKZF3, IL1R2, IL2RA,
ILK, ING1, INHBA, ITGA5, ITGB1, ITK, ITPR2, JAK1, KAT6A, LAMA1, LRP6, MAF, MAML3, MAP3K1, MAP3K13, MAP3K14, MAP3K8, MAP4K3, MAPK4, MAPKAPK3, MMP20, MOS, MRTFA, MSH3, MYB,
MYH1, MYT1, NAV3, NBN, NCAM1, NCOA3, NEK11, NEK3, NFIA, NLRP10, NLRP3, NOTCH2, NPAP1, NPR1, NPRL2, NR1H2, NR3C1, NRBP1, NTRK3, NYNRIN, PATZ1, PAX3, PCDH15, PDE4DIP, PDGFRA,
PDGFRB, PGR, PHIP, PI4KA, PI4KB, PLK2, POU5F1B, PREX2, PRKCA, PRKG1, PRKG2, PTK2, PTPRT, PXDN, RABEP1, RARB, RBM15, RECQL4, RHOH, RICTOR, RIMS2, ROBO2, RPS6KA5, RPS6KA6, RUNX1T1,
SACS, SEPTIN3, SEPTIN9, SMARCA4, SPEG, STK10, STK31, STK32C, TBX18, TIAM1, TLK1, TLR4, TMEM123, TMPO, TNFRSF1B, TNRC6B, TP53, TPO, TRPM6, TRPS1, TRRAP, TSC1, TSHR, TTN, ULK2,
VEGFC, VEGFD, WDHD1, WEE2, WNK3, YES1
